Organism: Rattus norvegicus
Source: Gene Ontology annotations
Aspect: cellular component
Evidence codes: IBA biological aspect of ancestor; IDA direct assay; IEA electronic annotation; ISO sequence orthology

Genes annotated directly (10):
- Aurka (aurora kinase A): located in, ISO
- Adcy1 (adenylate cyclase 1): located in, IDA PMID:11457491
- Cck (cholecystokinin): located in, IDA PMID:12763251
- Prkcz (protein kinase C, zeta): located in, ISO
- Sptbn4 (spectrin, beta, non-erythrocytic 4): located in, IEA; ISO
- Serpinf1 (serpin family F member 1): located in, IDA PMID:10411342
- Tpx2 (TPX2, microtubule nucleation factor): located in, IEA; ISO
- Ndel1 (nudE neurodevelopment protein 1-like 1): located in, ISO
- Map2 (microtubule-associated protein 2): is active in, IBA | located in, IDA (part of hippocampal neuron; part of sensory neuron of dorsal root ganglion) PMID:28426968; IDA (part of hippocampal neuron) PMID:3517689; ISO
- Htr1a (5-hydroxytryptamine receptor 1A): located in, IDA PMID:18622042

GO term: axon hillock
Portion of the neuronal cell soma from which the axon originates.
Identifier: GO:0043203
Parent terms: is a cellular anatomical structure; part of axon; part of neuronal cell body
